ITGB8 (Homo sapiens): relations recorded in MSigDB transcription factor motif sets

ITGB8 has its expression controlled by AR; BPTF; EGR1; EGR2; EGR3; ESR1; FOXO1; FOXO4; GFI1; JUN; LEF1; MAZ; MIF; NF1; NR6A1; PAX4; REPIN1; RFX1; RREB1; SP1; SP3; SRF; TCF3; ZEB1.